PMC6436758 F7
Homo sapiens, Enrichr library PFOCR Pathways 2023

Study: PMC6436758
Set type: genes read from a pathway figure of a published paper
Resource: https://pfocr.wikipathways.org/

Genes (10):
ASCC1, ASCC2, ASCC3, EIF6, HBS1L, LTN1, NEMF, PELO, ZFP622, ZNF622
